Signature: Colon_Lin01_84genes
Species: Homo sapiens
Database: GeneSigDB
Description: Table 1 Candidate genes downstream of  beta-catenin/Tcf pathway
Tissue: Colon
Study organism: Human
Platform: Custom cDNA Array
Source paper: PMID 11522623, Table11

Genes (76):
ABCC1, AC091390.3, ACAP1, ACTN4, ADRA2C, ADSS2, AGRN, ALG3, ARFGAP1, ARHGDIA, ATP6V0A1, BCAP31, BCL2L15, CALM3, CAPN1, CCND1, CD99, CPSF4, CTDSPL, CYB5R3, DEPDC5, DOK1, EIF5A, ETS1, FBRS,
FLOT2, GIPC1, GJB1, GNA12, HDAC3, HDGF, HMG20B, HNRNPA0, HNRNPUL1, HSPE1, IFITM1, IGF2, IMPDH2, KRT5, KRT7, L1CAM, LMNA, LY6E, MAP3K11, MMP14, MPZL2, MTA1, NOP53, NSMF, PCDH9,
PCNA, PDAP1, PFN1, PKP3, POLR2E, PRKCSH, PRRC2A, RAB1B, RPL39L, S100A3, SCAP, SCN5A, SEC61A1, SELENOW, SF3A1, SLC1A5, SLC35B2, SLC35G6, SNRNP70, SORBS3, SYK, TELO2, TGM2, TLE5, TPRA1,
UBA1
